Organism: Danio rerio
Source: Gene Ontology annotations
Aspect: cellular component
Evidence codes: IEA electronic annotation; ISS sequence or structural similarity

Genes annotated directly (2):
- ncmap (non-compact myelin associated protein): located in, IEA
- sirt2 (sirtuin 2 (silent mating type information regulation 2, homolog) 2 (S. cerevisiae)): located in, ISS

GO term: Schmidt-Lanterman incisure
Regions within compact myelin in which the cytoplasmic faces of the enveloping myelin sheath are not tightly juxtaposed, and include cytoplasm from the cell responsible for making the myelin. Schmidt-Lanterman incisures occur in the compact myelin internode, while lateral loops are analogous structures found in the paranodal region adjacent to the nodes of Ranvier.
Identifier: GO:0043220
Synonyms: Schmidt-Lanterman cleft
Parent terms: is a cellular anatomical structure; part of compact myelin
